Organism: Candida tropicalis MYA-3404
Source: Gene Ontology annotations
Aspect: molecular function
Evidence codes: IEA electronic annotation

Genes annotated directly (1):
- HGT12 (Hgt12p): enables, IEA

GO term: fructose transmembrane transporter activity
Enables the transfer of fructose from one side of a membrane to the other. Fructose exists in a open chain form or as a ring compound. D-fructose is the sweetest of the sugars and is found free in a large number of fruits and honey.
Identifier: GO:0005353
Synonyms: fructose permease activity; fructose porter activity
Parent terms: is a hexose transmembrane transporter activity
